Curated Gene Ontology annotations of one organism
Evidence codes: IDA direct assay

aspartate kinase activity (molecular function, GO:0004072)
- lysC (Aspartokinase): enables, IDA PMID:19060158

Organism: Bacillus sp. MGA3
